# Golgi vesicle fusion to target membrane

Organism: Gallus gallus
Source: Gene Ontology annotations
Aspect: biological process
Evidence codes: IEA electronic annotation

The joining of the lipid bilayer membrane around a Golgi transport vesicle to the target lipid bilayer membrane.

Genes annotated directly (1):
- A0A8V1ABB1: involved in, IEA

Identifier: GO:0048210
Synonyms: Golgi-derived vesicle fusion to target membrane
Parent terms: is a vesicle fusion; part of Golgi vesicle transport
